Gene list: PMC5355080-oncotarget-08-13099-s006.xlsx-S5-RNA In Differ types-Table 5 Expression Levels Of PHF Genes In Normal-like Luminal A Luminal B HER2 And Basal Subtypes Of TCGA Breast Cancers ERBB2
Species: Homo sapiens
Database: Enrichr library Rummagene kinases
Study: PMC5355080
Set type: gene sets mined from supplementary tables of open-access papers
Resource: https://rummagene.com/

Genes (98):
- BRPF1 (bromodomain and PHD finger containing 1)
- CHD5 (chromodomain helicase DNA binding protein 5)
- KDM4B (lysine demethylase 4B)
- ASH1L (ASH1 like histone lysine methyltransferase)
- PHF13 (PHD finger protein 13)
- PHF21B (PHD finger protein 21B)
- ING2 (inhibitor of growth family member 2)
- DPF1 (double PHD fingers 1)
- CHD3 (chromodomain helicase DNA binding protein 3)
- PHF11 (PHD finger protein 11)
- G2E3 (G2/M-phase specific E3 ubiquitin protein ligase)
- NSD3 (nuclear receptor binding SET domain protein 3)
- SP110 (SP110 nuclear body protein)
- KDM7A (lysine demethylase 7A)
- PHF20L1 (PHD finger protein 20 like 1)
- BAZ1A (bromodomain adjacent to zinc finger domain 1A)
- FBXL19 (F-box and leucine rich repeat protein 19)
- ASXL2 (ASXL transcriptional regulator 2)
- ING3 (inhibitor of growth family member 3)
- PHF21A (PHD finger protein 21A)
- SP100 (SP100 nuclear body protein)
- INTS12 (integrator complex subunit 12)
- UHRF2 (ubiquitin like with PHD and ring finger domains 2)
- PYGO1 (pygopus family PHD finger 1)
- SP140L (SP140 like nuclear body protein)
- ING4 (inhibitor of growth family member 4)
- BRPF3 (bromodomain and PHD finger containing 3)
- DPF2 (double PHD fingers 2)
- KMT2D (lysine methyltransferase 2D)
- EP300 (EP300 lysine acetyltransferase)
- KAT6A (lysine acetyltransferase 6A)
- BPTF (bromodomain PHD finger transcription factor)
- JADE2 (jade family PHD finger 2)
- CXXC1 (CXXC finger protein 1)
- PHF24 (PHD finger protein 24)
- KMT2B (lysine methyltransferase 2B)
- RSF1 (remodeling and spacing factor 1)
- PHF12 (PHD finger protein 12)
- KDM4A (lysine demethylase 4A)
- ASXL1 (ASXL transcriptional regulator 1)
- CREBBP (CREB binding lysine acetyltransferase)
- ASH2L (ASH2 like, histone lysine methyltransferase complex subunit)
- TCF19 (transcription factor 19)
- BRD1 (bromodomain containing 1)
- MLLT10 (MLLT10 histone lysine methyltransferase DOT1L cofactor)
- AIRE (autoimmune regulator)
- TAF3 (TATA-box binding protein associated factor 3)
- KAT6B (lysine acetyltransferase 6B)
- PHF10 (PHD finger protein 10)
- MTF2 (metal response element binding transcription factor 2)
- NSD2 (nuclear receptor binding SET domain protein 2)
- PYGO2 (pygopus family PHD finger 2)
- KDM4C (lysine demethylase 4C)
- NSD1 (nuclear receptor binding SET domain protein 1)
- BAZ2A (bromodomain adjacent to zinc finger domain 2A)
- RAG2 (recombination activating 2)
- PHRF1 (PHD and ring finger domains 1)
- PHF23 (PHD finger protein 23)
- ZMYND11 (zinc finger MYND-type containing 11)
- PHF1 (PHD finger protein 1)
- SP140 (SP140 nuclear body protein)
- KDM5A (lysine demethylase 5A)
- MLLT6 (MLLT6, PHD finger containing)
- PHF8 (PHD finger protein 8)
- KMT2A (lysine methyltransferase 2A)
- BAZ1B (bromodomain adjacent to zinc finger domain 1B)
- PHF19 (PHD finger protein 19)
- ZMYND8 (zinc finger MYND-type containing 8)
- DIDO1 (death inducer-obliterator 1)
- KDM2B (lysine demethylase 2B)
- UHRF1 (ubiquitin like with PHD and ring finger domains 1)
- PHF20 (PHD finger protein 20)
- CHD4 (chromodomain helicase DNA binding protein 4)
- BAZ2B (bromodomain adjacent to zinc finger domain 2B)
- TRIM28 (tripartite motif containing 28)
- KDM5D (lysine demethylase 5D)
- KMT2C (lysine methyltransferase 2C)
- ING1 (inhibitor of growth family member 1)
- ASXL3 (ASXL transcriptional regulator 3)
- PHF14 (PHD finger protein 14)
- PHF3 (PHD finger protein 3)
- UBR7 (ubiquitin protein ligase E3 component n-recognin 7)
- PHF7 (PHD finger protein 7)
- PHF6 (PHD finger protein 6)
- KDM5B (lysine demethylase 5B)
- ING5 (inhibitor of growth family member 5)
- JADE1 (jade family PHD finger 1)
- DPF3 (double PHD fingers 3)
- KDM2A (lysine demethylase 2A)
- PHF2 (PHD finger protein 2)
- TRIM66 (tripartite motif containing 66)
- RAI1 (retinoic acid induced 1)
- TRIM24 (tripartite motif containing 24)
- KMT2E (lysine methyltransferase 2E (inactive))
- SHPRH (SNF2 histone linker PHD RING helicase)
- JADE3 (jade family PHD finger 3)
- TRIM33 (tripartite motif containing 33)
- KDM5C (lysine demethylase 5C)
